Structure: facial prominence mesenchyme
Species: Mus musculus
Database: Alliance of Genome Resources curated wild-type expression
Identifier: EMAPA:38185
Parent terms: is a face mesenchyme; part of facial prominence
Child terms with annotated genes: mandibular process mesenchyme (103); maxillary process mesenchyme (64); nasal process mesenchyme (104)
Aspect: anatomical structure

Genes expressed here (29):
- Axin2 (axin 2): (TS19, RT-PCR) PMID:32253237
- Dvl3 (dishevelled segment polarity protein 3): (TS19, RT-PCR) PMID:32253237
- Sfrp2 (secreted frizzled-related protein 2): (TS19, RT-PCR) PMID:32253237
- Myc (Myc proto-oncogene, bHLH transcription factor): (TS19, RT-PCR) PMID:32253237
- Myo1b (myosin IB): (TS19, RT-PCR) PMID:32253237
- Fzd7 (frizzled class receptor 7): (TS19, RT-PCR) PMID:32253237
- Fzd1 (frizzled class receptor 1): (TS19, RT-PCR) PMID:32253237
- Col6a1 (collagen, type VI, alpha 1): (TS17, immunohistochemistry) PMID:36685938; (TS19, immunohistochemistry) PMID:36685938
- Sox10 (SRY (sex determining region Y)-box 10): (TS17, RT-PCR) PMID:23603693
- Lsm14b (LSM family member 14B): (TS19, RT-PCR) PMID:32253237
- Lgals1 (lectin, galactose binding, soluble 1): (TS19, RNA in situ) PMID:36685938; (TS20, RNA in situ) PMID:36685938; 1 more
- Frem1 (Fras1 related extracellular matrix protein 1): (TS18, RNA in situ) PMID:36495293
- Magi1 (membrane associated guanylate kinase, WW and PDZ domain containing 1): (TS19, RT-PCR) PMID:32253237
- Gli1 (GLI-Kruppel family member GLI1): (TS18, RNA in situ) PMID:36495293
- Tcf7l1 (transcription factor 7 like 1 (T cell specific, HMG box)): (TS19, RT-PCR) PMID:32253237
- Gli2 (GLI-Kruppel family member GLI2): (TS19, RT-PCR) PMID:32253237
- Lef1 (lymphoid enhancer binding factor 1): (TS19, RT-PCR) PMID:32253237
- Wnt3a (WNT family member 3A): (TS19, immunohistochemistry) PMID:36685938; (TS17, immunohistochemistry) PMID:36685938
- Axin1 (axin 1): (TS19, RT-PCR) PMID:32253237
- Twist1 (twist basic helix-loop-helix transcription factor 1): (TS16, RNA in situ) PMID:32984348
- Col1a2 (collagen, type I, alpha 2): (TS19, immunohistochemistry) PMID:36685938; (TS20, immunohistochemistry) PMID:36685938; 1 more
- Dvl2 (dishevelled segment polarity protein 2): (TS19, RT-PCR) PMID:32253237
- Arhgef10l (Rho guanine nucleotide exchange factor 10-like): (TS19, RT-PCR) PMID:32253237
- Tgfb3 (transforming growth factor, beta 3): (TS19, RT-PCR) PMID:32253237
- Col1a1 (collagen, type I, alpha 1): (TS17, RNA in situ) PMID:36685938; (TS19, RNA in situ) PMID:36685938; 1 more
- Bmp7 (bone morphogenetic protein 7): (TS19, RT-PCR) PMID:32253237
- Nfatc1 (nuclear factor of activated T cells, cytoplasmic, calcineurin dependent 1): (TS19, RT-PCR) PMID:32253237
- Epb41 (erythrocyte membrane protein band 4.1): (TS19, RT-PCR) PMID:32253237
- Usp4 (ubiquitin specific peptidase 4): (TS19, RT-PCR) PMID:32253237

Further genes annotated to more specific terms (194):
Sorbs1, Elk3, Flrt3, Pkp3, Rab3il1, Foxp1, Rab23, Kat6b, Dact3, Msx2, Or2c1, Osr2, Gas1, Rbp1, Pitx1, Evi5, Myog, Nr2f1, Gpc6, Eya1, Gata2, Six1, Tgfb1, Nr2f2, Pax9,
Gja1, Smad1, Frzb, Dnaja1, Mkx, Kdr, Alx3, Vcl, Pclaf, Dact1, Hgf, Cyp26a1, Dlx3, Efna5, Ptprz1, Mmp14, Exoc1, Htr2b, Fgf10, Alx1, Ranbp1, Rara, Spry2, Satb2, Lhx8,
Prrx2, Inhba, Id1, Dmp1, Leo1, Zbtb16, Dmd, Frem2, Map1b, Pax7, Tbx3, Tgfbr2, Lgr5, Dach1, Gata6, Bcl11b, Mta1, Col3a1, Bcl11a, Ptch1, Tbx22, Lmo4, Pax3, Tcf7, Flnb,
Pomc, Eps8, Tor1aip2, Mki67, P3h3, Wnt5a, Etv4, Mid2, Id2, Mgp, Tmem26, Shox2, Fgf3, Klf4, Timp2, Cldn5, Lrrfip2, Hsp90aa1, Ihh, Map2, Hspa8, Bmp4, Spry4, Tmsb10, Cdon,
Phactr4, Tfap2b, Itgb5, Scx, Mid1, Fgfr1, Tfap2c, Pgk1, Crabp2, Id3, Crabp1, Pbx3, Dkk3, Mdk, Gata3, Smad9, Erbb4, Rxrg, Vegfd, Enpp2, Dusp6, Traf4, Sp7, Zeb1, Ctnnb1,
Dipk2a, Lhx6, Maob, Fgfr2, Ntn3, Slain2, Smad5, Carm1, Alcam, Foxf2, Slk, Plod2, Rarb, Msx1, Neo1, Syne2, Nkx3-2, Barx1, Septin5, Pdgfc, Fn1, Tbx15, Sox9, Enah, Daam2,
Smo, Btrc, Dkk1, Rdh10, Numa1, Ccn2, Prrx1, Htr2a, Mmrn1, Ift88, Rarg, Mir376c, Ocrl, Foxd3, Tulp3, Tbx5, Flrt2, Runx2, Stra6, Spred2, Alx4, Cxcr4, Gtf2ird1, Nog, Fscn1,
Limk1, Tbx2, Sdc1, Reln, Tfap2a, Bmp2, Sema3a, Slc2a4, Id4, Irx3, Fras1, Six2, Il11ra2, Vim, Lingo2, Tbx4, Ncam1, Postn, Foxc2
